Set: EST1
Organism: Saccharomyces cerevisiae
Source: YeastEnrichr library PPI Hubs BioGRID 2018
Set type: interaction partners of the named gene

Genes (142):
- ALB1 (Alb1p)
- APC1 (anaphase promoting complex subunit 1)
- BRR2 (ATP-dependent RNA helicase BRR2)
- CBF5 (pseudouridine synthase CBF5)
- CCR4 (CCR4-NOT core exoribonuclease subunit CCR4)
- CDC13 (telomere-binding protein CDC13)
- CDC48 (AAA family ATPase CDC48)
- CKB2 (casein kinase 2 regulatory subunit CKB2)
- DBP7 (putative ATP-dependent RNA helicase)
- DVL2
- ECM29 (Ecm29p)
- ECO1 (Eco1p)
- ENP2 (ribosome biosynthesis protein ENP2)
- EPS1 (protein disulfide isomerase EPS1)
- ESC1 (Esc1p)
- EST1 (Est1p)
- EST2 (telomerase reverse transcriptase)
- EST3 (telomerase subunit EST3)
- EUC1 (Euc1p)
- FRT2 (Frt2p)
- GAT1 (Gat1p)
- GCN2 (serine/threonine-protein kinase GCN2)
- GUD1 (guanine deaminase)
- HIS3 (imidazoleglycerol-phosphate dehydratase HIS3)
- HRP1 (Hrp1p)
- HSH49 (U2 snRNP complex subunit HSH49)
- HSL1 (protein kinase HSL1)
- HSP26 (chaperone protein HSP26)
- HSP42 (heat shock protein HSP42)
- HSP82 (Hsp90 family chaperone HSP82)
- ISA1 (Fe-binding Fe/S cluster assembly protein ISA1)
- ISW1 (chromatin-remodeling ATPase ISW1)
- KAP123 (karyopherin KAP123)
- KRE33 (ribosome biosynthesis protein KRE33)
- LCB5 (sphinganine kinase LCB5)
- LRO1 (phospholipid:diacylglycerol acyltransferase)
- MCM6 (MCM DNA helicase complex subunit MCM6)
- MEC3 (Mec3p)
- MED7 (mediator complex subunit MED7)
- MLP1 (Mlp1p)
- MPS3 (Mps3p)
- MRM1 (Mrm1p)
- MRP20 (mitochondrial 54S ribosomal protein uL23m MRP20)
- MRPL10 (mitochondrial 54S ribosomal protein uL15m MRPL10)
- MRPL20 (mitochondrial 54S ribosomal protein mL58 MRPL20)
- MRPL25 (mitochondrial 54S ribosomal protein mL59 MRPL25)
- MRPL27 (mitochondrial 54S ribosomal protein mL41 MRPL27)
- MRPL31 (mitochondrial 54S ribosomal protein mL60 MRPL31)
- MRPL9 (mitochondrial 54S ribosomal protein uL3m MRPL9)
- MRX1 (Mrx1p)
- MSS116 (ATP-dependent RNA helicase)
- MTR3 (exosome non-catalytic core subunit MTR3)
- NAB2 (mRNA-binding protein NAB2)
- NAP1 (histone chaperone NAP1)
- NAV2
- NCS2 (Ncs2p)
- NCS6 (Ncs6p)
- NMD5 (Nmd5p)
- NOP53 (Nop53p)
- NPL4 (nuclear protein localization protein 4)
- NSA1 (ribosome biosynthesis protein NSA1)
- PAA1 (polyamine acetyltransferase)
- PAP2 (non-canonical poly(A) polymerase PAP2)
- PDI1 (protein disulfide isomerase PDI1)
- PEP1 (type I sorting receptor)
- POP1 (ribonuclease P/MRP protein subunit POP1)
- POP6 (ribonuclease P/MRP protein subunit POP6)
- POP7 (ribonuclease P/MRP protein subunit POP7)
- PRE10 (proteasome core particle subunit alpha 7)
- PRE2 (proteasome core particle subunit beta 5)
- PRE3 (proteasome core particle subunit beta 1)
- PRE5 (proteasome core particle subunit alpha 6)
- PRE6 (proteasome core particle subunit alpha 4)
- PRE7 (proteasome core particle subunit beta 6)
- PRE8 (proteasome core particle subunit alpha 2)
- PTC3 (type 2C protein phosphatase PTC3)
- PUF6 (Puf6p)
- PWP1 (rRNA-processing protein PWP1)
- RAD50 (MRX complex DNA-binding subunit)
- RFA1 (replication factor A subunit protein RFA1)
- RKR1 (ubiquitin-protein ligase RKR1)
- RPF2 (rRNA-binding ribosome biosynthesis protein RPF2)
- RPN1 (proteasome regulatory particle base subunit RPN1)
- RPN11 (proteasome regulatory particle lid subunit RPN11)
- RPN13 (proteasome regulatory particle lid subunit RPN13)
- RPN2 (proteasome regulatory particle base subunit RPN2)
- RPN3 (proteasome regulatory particle lid subunit RPN3)
- RPN5 (proteasome regulatory particle lid subunit RPN5)
- RPN6 (proteasome regulatory particle lid subunit RPN6)
- RPN7 (proteasome regulatory particle lid subunit RPN7)
- RPN9 (proteasome regulatory particle lid subunit RPN9)
- RPT1 (proteasome regulatory particle base subunit RPT1)
- RPT2 (proteasome regulatory particle base subunit RPT2)
- RPT3 (proteasome regulatory particle base subunit RPT3)
- RPT4 (proteasome regulatory particle base subunit RPT4)
- RPT5 (proteasome regulatory particle base subunit RPT5)
- RRP1 (Rrp1p)
- RRP12 (mRNA-binding protein RRP12)
- RRP46 (exosome non-catalytic core subunit RRP46)
- SCL1 (proteasome core particle subunit alpha 1)
- SGD1 (Sgd1p)
- SHP1 (protein phosphatase regulator SHP1)
- SIR4 (chromatin-silencing protein SIR4)
- SKA1 (Ska1p)
- SKI6 (exosome non-catalytic core subunit SKI6)
- SMB1 (mRNA splicing protein SMB1)
- SMD1 (mRNA splicing protein SMD1)
- SMD2 (mRNA splicing protein SMD2)
- SMD3 (mRNA splicing protein SMD3)
- SME1 (mRNA splicing protein SME1)
- SMX2 (mRNA splicing protein SMX2)
- SMX3 (mRNA splicing protein SMX3)
- SPB1 (27S pre-rRNA (guanosine2922-2'-O)-methyltransferase)
- SPO14 (phospholipase D)
- SPT23 (Spt23p)
- SSE2 (adenyl-nucleotide exchange factor SSE2)
- SSK1 (mitogen-activated protein kinase kinase kinase SSK1)
- SSN2 (Ssn2p)
- STI1 (Hsp90 cochaperone STI1)
- SWC4 (Swc4p)
- TIF1 (translation initiation factor eIF4A)
- TLC1 (ncRNA)
- TOM1 (E3 ubiquitin-protein ligase TOM1)
- TUB1 (alpha-tubulin TUB1)
- TUS1 (Rho family guanine nucleotide exchange factor TUS1)
- UBP15 (ubiquitin-specific protease UBP15)
- UBR1 (E3 ubiquitin-protein ligase UBR1)
- UBX2 (Ubx2p)
- UFD1 (polyubiquitin-binding protein UFD1)
- UFD4 (putative ubiquitin-protein ligase UFD4)
- URB1 (Urb1p)
- URE2 (glutathione peroxidase)
- UTP10 (snoRNA-binding rRNA-processing protein UTP10)
- UTP22 (rRNA-processing protein UTP22)
- VPS13 (membrane morphogenesis protein VPS13)
- VPS74 (Vps74p)
- VTH1 (signal sequence-binding protein)
- YDJ1 (type I HSP40 co-chaperone YDJ1)
- YKU70 (ATP-dependent DNA helicase YKU70)
- YKU80 (ATP-dependent DNA helicase YKU80)
- YMD8 (Ymd8p)
- YNR065C (uncharacterized protein)
